Compound: PD084884
Species: Homo sapiens
Database: Probes & Drugs

Targets (13):
- PRKD1 (protein kinase D1): biochemical pActivity 5.47
- PRKCA (protein kinase C alpha): biochemical pActivity 5.47
- PRKCB (protein kinase C beta): biochemical pActivity 5.47
- AKT1 (AKT serine/threonine kinase 1): biochemical pActivity 7.42
- BRAF (B-Raf proto-oncogene, serine/threonine kinase): biochemical pActivity 6.06
- PRKCE (protein kinase C epsilon): biochemical pActivity 5.47
- PRKCG (protein kinase C gamma): biochemical pActivity 5.47
- PRKCH (protein kinase C eta): biochemical pActivity 5.47
- PRKCD (protein kinase C delta): biochemical pActivity 5.47
- PRKD3 (protein kinase D3): biochemical pActivity 5.47
- PRKCZ (protein kinase C zeta): biochemical pActivity 5.47
- PRKCQ (protein kinase C theta): biochemical pActivity 5.47
- PRKCI (protein kinase C iota): biochemical pActivity 5.47
